Set: PMC11588066-pnas.2410331121.sapp.pdf-141-FOXO1_FOXO1
Species: Homo sapiens
Database: Harmonizome dataset Rummagene Transcription Factor Associations 2026
Study: PMC11588066
Set type: transcription factor
Association: gene-transcription factor associations from automated text-mining of biomedical literature
Measurement: association by text-mining

Genes (40):
DNAH7, MCUB, MTM1, USP40, ZNF608, DNAH9, NSRP1, WASF2, PLXNA2, CD109, PRKCH, EPB41L2, LRRC69, TMOD1, MFAP3L, CFAP52, SNX31, SHROOM2, SIPA1L2, RNF213, HLA-C, ITPR1, TCTN1, GABBR1, DNAI4,
IDNK, EMID1, TULP3, FBLN7, BICC1, JUN, PLEKHA2, CELSR1, PALLD, CFAP70, FMNL2, TOB1, CPT1A, SPRY2, UNC13B
